decreased choline level
Mus musculus, Mouse Genome Informatics, Mammalian Phenotype annotations of single-gene genotypes

less than the normal amount of choline (2-hydroxyethyltrimethylammonium), an amino alcohol that occurs widely in living organisms as a constituent of certain types of phospholipids and in the neurotransmitter acetylcholine

Identifier: MP:0030753
Synonyms: reduced choline level
Parent terms: is a abnormal choline level

Genes whose perturbation gives this phenotype (4):
- Pnpla7 (patatin-like phospholipase domain containing 7): Pnpla7<tm1.2Murm>/Pnpla7<tm1.2Murm> PMID:36719796
- Bhmt (betaine-homocysteine methyltransferase): Bhmt<tm1.2Zei>/Bhmt<tm1.2Zei> PMID:21878621
- Pnpla8 (patatin-like phospholipase domain containing 8): Pnpla8<tm1Rigr>/Pnpla8<tm1Rigr> PMID:36719796
- Dclk3 (doublecortin-like kinase 3): Dclk3<tm1.2Geno>/Dclk3<tm1.2Geno> PMID:39908340
